# substrate-dependent cell migration, cell extension

Organism: Rattus norvegicus
Source: Gene Ontology annotations
Aspect: biological process
Evidence codes: IDA direct assay; ISO sequence orthology; ISS sequence or structural similarity

The formation of a cell surface protrusion, such as a lamellipodium or filopodium, at the leading edge of a migrating cell.

Genes annotated directly (4):
- Nrp1 (neuropilin 1): acts upstream of, ISO
- Ntn1 (netrin 1): involved in, IDA PMID:23453953
- P2ry12 (purinergic receptor P2Y12): involved in, ISS (has input ATP; part of cellular response to ATP; has input ADP); ISO
- Shtn1 (shootin 1): involved in, IDA PMID:23453953

Genes annotated directly: acts upstream of or within, ISO (4):
Nck1, Myh10, Abl2, Cttn

Identifier: GO:0006930
Synonyms: substrate-bound cell migration, cell extension
Parent terms: is a plasma membrane bounded cell projection assembly; part of substrate-dependent cell migration
